# Abnormal mitochondrial shape

Organism: Homo sapiens
Source: Human Phenotype Ontology gene annotations

An anomaly in the surface contour of mitochondria.

Genes with this phenotype in their diseases (4):
- MFF (mitochondrial fission factor): MFF-related encephalopathy due to mitochondrial and peroxisomal fission defect (ORPHA:485421, frequent)
- SUCLG1 (succinate-CoA ligase GDP/ADP-forming subunit alpha): Fatal infantile lactic acidosis with methylmalonic aciduria (ORPHA:17, occasional)
- SLC25A3 (solute carrier family 25 member 3): cardiomyopathy-hypotonia-lactic acidosis syndrome (OMIM:610773)
- FDXR (ferredoxin reductase): Optic atrophy-ataxia-peripheral neuropathy-global developmental delay syndrome (ORPHA:543470, frequent)

Further genes annotated to more specific terms (7):
- DNM1L (dynamin 1L)
- LYRM4 (LYR motif containing 4)
- FH (fumarate hydratase)
- CHKB (choline kinase beta)
- TMEM126B (transmembrane protein 126B)
- GGPS1 (geranylgeranyl diphosphate synthase 1)
- MYH14 (myosin heavy chain 14)

Identifier: HP:0012087
Parent terms: is a Abnormal mitochondrial morphology
Child terms with annotated genes: Mitochondrial swelling (4); Mitochondrial hypertrophy (2); Elongated mitochondria (2)
